Organism: Drosophila melanogaster
Source: Alliance of Genome Resources disease annotations
Evidence codes: IEA electronic annotation

Associated genes (1):
- Amph (Amphiphysin): implicated, CEC (Amph<26>) PMID:28637766; CEC (P{TRiP.HMJ21356}unspecified) PMID:28637766 | implicated via orthology, IEA based on BIN1 (Hsa)

Disease: centronuclear myopathy 2
An autosomal recessive centronuclear myopathy that has material basis in homozygous or compound heterozygous mutation in BIN1 on 2q14.3.
Identifier: DOID:0111220
Synonyms: autosomal recessive centronuclear myopathy 2; BIN1-RELATED CONDITION; CNM2
Parent terms: is a autosomal recessive centronuclear myopathy; is a congenital structural myopathy
